Hajdu-Cheney syndrome
Xenopus laevis, Alliance of Genome Resources disease annotations

A bone disease characterized by short stature, coarse and dysmorphic facies, bowing of the long bones, and vertebral anomalies that has material basis in heterozygous mutation in the NOTCH2 gene on chromosome 1p12.

Identifier: DOID:2736
Synonyms: acroosteolysis with osteoporosis and changes in skull and mandible; arthrodentoosteodysplasia; arthrodentoosteodysplasias; Cheney syndrome; HJCYS; multicentric osteolyses
Parent terms: is a autosomal dominant disease; is a syndrome; is a Acro-Osteolysis; is a Musculoskeletal Abnormalities
Evidence codes: IEA electronic annotation

Associated genes (2):
- notch2.L (notch 2 L homeolog): implicated via orthology, IEA based on NOTCH2 (Hsa)
- notch2.S (notch 2 S homeolog): implicated via orthology, IEA based on NOTCH2 (Hsa)
